# neurodevelopmental disorder with thin corpus callosum, hypotonia, and absent language

Organism: Caenorhabditis elegans
Source: Alliance of Genome Resources disease annotations
Evidence codes: IEA electronic annotation

An autosomal recessive intellectual developmental disorder characterized by microcephaly, thinning of the corpus callosum, intellectual disability, hypotonia, and spasticity that has material basis in homozygous or compound heterozygous mutation in the EEF1D gene on chromosome 8q24.

Associated genes (1):
- eef-1B.2 (putative elongation factor 1-beta/1-delta 2): implicated via orthology, IEA based on EEF1D (Hsa)

Identifier: DOID:0070819
Synonyms: NEDTCHAL
Parent terms: is a autosomal recessive intellectual developmental disorder; is a Muscle Hypotonia; is a language disorder
